# central medial thalamic nucleus

Organism: Mus musculus
Source: Alliance of Genome Resources curated wild-type expression
Aspect: anatomical structure

Genes expressed here (15):
- Adcy1 (adenylate cyclase 1): (TS28, RNA in situ) PMID:15844169
- Cbln1 (cerebellin 1 precursor protein): (TS28, RNA in situ) PMID:16930405
- Ntm (neurotrimin): (TS28, RNA in situ) PMID:34599206
- Adcy8 (adenylate cyclase 8): (TS28, RNA in situ) PMID:15844169
- Rora (RAR-related orphan receptor alpha): (TS28, RNA in situ) PMID:12966220
- Usp8 (ubiquitin specific peptidase 8): (TS28, immunohistochemistry) PMID:20633544
- Negr1 (neuronal growth regulator 1): (TS28, RNA in situ) PMID:34599206
- Foxp1 (forkhead box P1): (TS28, RNA in situ) PMID:14980377
- Adam11 (a disintegrin and metallopeptidase domain 11): (TS28, RNA in situ) PMID:12088751
- Lhx2 (LIM homeobox protein 2): (TS27, RNA in situ) PMID:11306624
- Gbx2 (gastrulation brain homeobox 2): (TS27, RNA in situ) PMID:11306624
- Lsamp (limbic system-associated membrane protein): (TS28, RNA in situ) PMID:24633737
- Cbln2 (cerebellin 2 precursor protein): (TS28, RNA in situ) PMID:16930405
- Gpr151 (G protein-coupled receptor 151): (TS28, RNA in situ) PMID:15111018
- Kirrel3 (kirre like nephrin family adhesion molecule 3): (TS28, RNA in situ) PMID:15908127

Identifier: EMAPA:35206
Parent terms: is a thalamic nucleus; part of medial thalamic group
